Organism: Homo sapiens
Source: Probes & Drugs

Targets (7):
- ALOX15 (arachidonate 15-lipoxygenase): biochemical pActivity 5.5
- NCOA1 (nuclear receptor coactivator 1): cellular pActivity 5.94
- NCOA3 (nuclear receptor coactivator 3): cellular pActivity 6.43
- PDLIM7 (PDZ and LIM domain 7): cellular pActivity 6.28
- SLCO1B3 (solute carrier organic anion transporter family member 1B3): biochemical pActivity 5.12
- TOP2A (DNA topoisomerase II alpha): inhibitor; biochemical pActivity 4.3; cellular pActivity 6.09; drug target
- TOP2B (DNA topoisomerase II beta): inhibitor; biochemical pActivity 4.3; cellular pActivity 6.09; drug target

Compound: ETOPOSIDE
